Organism: Homo sapiens
Source: Gene Ontology annotations
Aspect: biological process
Evidence codes: IDA direct assay; IEA electronic annotation; ISS sequence or structural similarity

Genes annotated directly (3):
- SOCS5 (suppressor of cytokine signaling 5): involved in, ISS; IEA
- ASCL2 (achaete-scute family bHLH transcription factor 2): involved in, IEA
- ANXA1 (annexin A1): involved in, IDA PMID:17008549

GO term: negative regulation of T-helper 2 cell differentiation
Any process that stops, prevents, or reduces the frequency, rate or extent of T-helper 2 cell differentiation.
Identifier: GO:0045629
Synonyms: down regulation of T-helper 2 cell differentiation; down-regulation of T-helper 2 cell differentiation; downregulation of T-helper 2 cell differentiation
Parent terms: is a negative regulation of immune effector process; is a negative regulation of type 2 immune response; is a negative regulation of T-helper cell differentiation; is a regulation of T-helper 2 cell differentiation
Regulates: negatively regulates T-helper 2 cell differentiation
